Organism: Homo sapiens
Source: Probes & Drugs

Targets (27):
- ACVR1B (activin A receptor type 1B): inhibitor; biochemical pActivity 6.44
- BMP2K (BMP2 inducible kinase): inhibitor; biochemical pActivity 5.98
- EPHB1 (EPH receptor B1): inhibitor; biochemical pActivity 5.93
- NLK (nemo like kinase): inhibitor; biochemical pActivity 5.79
- PDPK1 (3-phosphoinositide dependent protein kinase 1): biochemical pActivity 7.1
- CSNK1G1 (casein kinase 1 gamma 1): inhibitor; biochemical pActivity 5.66
- PIK3CA (phosphatidylinositol-4,5-bisphosphate 3-kinase catalytic subunit alpha): inhibitor; biochemical pActivity 6.61
- ACVR2B (activin A receptor type 2B): inhibitor; biochemical pActivity 5.93
- AKT2 (AKT serine/threonine kinase 2): inhibitor; biochemical pActivity 5.73
- TGFBR1 (transforming growth factor beta receptor 1): inhibitor; biochemical pActivity 5.93
- MELK (maternal embryonic leucine zipper kinase): inhibitor; biochemical pActivity 6.05
- CLK4 (CDC like kinase 4): inhibitor; biochemical pActivity 6.81
- NQO1 (NAD(P)H quinone dehydrogenase 1): inhibitor; biochemical pActivity 5.84
- YES1 (YES proto-oncogene 1, Src family tyrosine kinase): inhibitor; biochemical pActivity 5.93
- RET (ret proto-oncogene): inhibitor; biochemical pActivity 5.97
- AURKB (aurora kinase B): biochemical pActivity 4.9
- ROCK1 (Rho associated coiled-coil containing protein kinase 1): biochemical pActivity 5.1
- MTOR (mechanistic target of rapamycin kinase): inhibitor; biochemical pActivity 6.32
- PIK3CD (phosphatidylinositol-4,5-bisphosphate 3-kinase catalytic subunit delta): inhibitor; biochemical pActivity 7.08
- CLK1 (CDC like kinase 1): inhibitor; biochemical pActivity 6.5
- RPS6KA6 (ribosomal protein S6 kinase A6): inhibitor; biochemical pActivity 6.05
- AURKA (aurora kinase A): biochemical pActivity 5.5
- MYLK3 (myosin light chain kinase 3): inhibitor; biochemical pActivity 6.34
- AAK1 (AP2 associated kinase 1): inhibitor; biochemical pActivity 6.11
- ATR (ATR checkpoint kinase): inhibitor; biochemical pActivity 6.09
- CSNK1A1 (casein kinase 1 alpha 1): inhibitor; biochemical pActivity 5.61
- PRKAG2 (protein kinase AMP-activated non-catalytic subunit gamma 2): inhibitor; biochemical pActivity 5.96

Compound: GSK2224810
